Set: mrp2
Species: Homo sapiens
Database: Harmonizome dataset GeneRIF Biological Term Annotations
Set type: biological term
Association: gene-biological term associations from literature-supported statements describing functions of genes
Measurement: association by literature curation

Genes (28):
- EZR (ezrin)
- IGF1R (insulin like growth factor 1 receptor)
- UGT1A9 (UDP glucuronosyltransferase family 1 member A9)
- LRP1 (LDL receptor related protein 1)
- NHERF1 (NHERF family PDZ scaffold protein 1)
- PRKCD (protein kinase C delta)
- GSTP1 (glutathione S-transferase pi 1)
- AQP3 (aquaporin 3 (Gill blood group))
- ATP7B (ATPase copper transporting beta)
- ABCC4 (ATP binding cassette subfamily C member 4 (PEL blood group))
- ABCG2 (ATP binding cassette subfamily G member 2 (JR blood group))
- ABCC3 (ATP binding cassette subfamily C member 3)
- MIR297 (microRNA 297)
- SLC22A8 (solute carrier family 22 member 8)
- ABCB1 (ATP binding cassette subfamily B member 1)
- KLHL1 (kelch like family member 1)
- RDX (radixin)
- ABCC2 (ATP binding cassette subfamily C member 2)
- SSTR2 (somatostatin receptor 2)
- PTGS2 (prostaglandin-endoperoxide synthase 2)
- SLCO1B1 (solute carrier organic anion transporter family member 1B1)
- ABCB11 (ATP binding cassette subfamily B member 11)
- UGT2B7 (UDP glucuronosyltransferase family 2 member B7)
- BCL2 (BCL2 apoptosis regulator)
- ABCC1 (ATP binding cassette subfamily C member 1 (ABCC1 blood group))
- GSK3B (glycogen synthase kinase 3 beta)
- ABCC5 (ATP binding cassette subfamily C member 5)
- SLCO2B1 (solute carrier organic anion transporter family member 2B1)
